GO term: chondrocyte proliferation
Species: Bos taurus
Database: Gene Ontology annotations
Description: The multiplication or reproduction of chondrocytes by cell division, resulting in the expansion of their population. A chondrocyte is a polymorphic cell that forms cartilage.
Identifier: GO:0035988
Synonyms: cartilage cell proliferation; chondrocyte cell proliferation
Parent terms: is a cell population proliferation
Aspect: biological process
Evidence codes: IEA electronic annotation; ISS sequence or structural similarity

Genes annotated directly (4):
- MUSTN1 (musculoskeletal, embryonic nuclear protein 1): involved in, IEA
- SLC26A2 (solute carrier family 26 member 2): involved in, IEA; ISS
- HMGA2 (high mobility group AT-hook 2): involved in, ISS
- DDR2 (discoidin domain receptor tyrosine kinase 2): involved in, IEA
